Disease: Congenital cataract-hypertrophic cardiomyopathy-mitochondrial myopathy syndrome
Species: Homo sapiens
Database: Orphanet rare diseases and associated genes
Description: Congenital cataract - hypertrophic cardiomyopathy - mitochondrial myopathy (CCM) is a mitochondrial disease characterized by cataracts, hypertrophic cardiomyopathy, muscle weakness and lactic acidosis after exercise.
Identifier: ORPHA:1369
Parent terms: is a Mitochondrial disease with hypertrophic cardiomyopathy; is a Mitochondrial substrate carrier disorder; is a Disorder of phospholipids, sphingolipids and fatty acids biosynthesis with skeletal muscle predominant involvement; is a Syndromic genetic disorder with strabismus; is a Syndromic genetic cataract; is a Syndromic disorder with strabismus; is a Syndromic cataract

Associated genes (3):
- TKFC (triokinase and FMN cyclase): disease-causing germline mutation(s), PMID:32004446
- SLC25A4 (solute carrier family 25 member 4): disease-causing germline mutation(s) (loss of function), PMID:22187496
- AGK (acylglycerol kinase): disease-causing germline mutation(s) (loss of function), PMID:22284826
